GO term: MIS12/MIND type complex
Species: Homo sapiens
Database: Gene Ontology annotations
Description: A multiprotein kinetochore subcomplex that binds to centromeric chromatin and forms part of the outer kinetochore. It helps to recruit outer kinetochore subunits that will bind to microtubules. In humans, it consists of MIS12, DSN1, NSL1 and PMF1.
Identifier: GO:0000444
Synonyms: MIND complex
Parent terms: is a outer kinetochore
Aspect: cellular component
Evidence codes: IBA biological aspect of ancestor; IDA direct assay; IEA electronic annotation; NAS non-traceable author statement

Genes annotated directly (4):
- DSN1 (DSN1 component of MIS12 kinetochore complex): part of, IDA PMID:16585270; IDA PMID:20819937; NAS PMID:21633384; IDA PMID:27881301; 2 more
- MIS12 (MIS12 kinetochore complex component): part of, IDA PMID:16585270; IDA PMID:20819937; NAS PMID:21633384; IDA PMID:27881301; 1 more
- NSL1 (NSL1 component of MIS12 kinetochore complex): part of, IDA PMID:16585270; IDA PMID:20819937; NAS PMID:21633384; IDA PMID:27881301; 1 more
- PMF1 (polyamine modulated factor 1): part of, IDA PMID:16585270; IDA PMID:20819937; NAS PMID:21633384; IDA PMID:27881301; 2 more
